# regulation of muscle filament sliding

Organism: Canis lupus familiaris
Source: Gene Ontology annotations
Aspect: biological process
Evidence codes: IEA electronic annotation

Any process that modulates the frequency, rate or extent of muscle filament sliding.

Genes annotated directly (1):
- MYLK2 (myosin light chain kinase 2): involved in, IEA

Further genes annotated to more specific terms (1):
- TNNC1 (troponin C1, slow skeletal and cardiac type)

Identifier: GO:0032971
Parent terms: is a regulation of muscle contraction; is a regulation of intracellular transport; is a regulation of actin filament-based movement
Regulates: regulates muscle filament sliding
Child terms with annotated genes: regulation of muscle filament sliding speed (1)
